# CYP2E1

Organism: Homo sapiens
Source: miEAA, miRTarBase mature

microRNAs (4):
hsa-miR-132-3p, hsa-miR-335-5p, hsa-miR-488-3p, hsa-miR-488-5p
